Organism: Homo sapiens
Source: Enrichr library GO Biological Process 2026
Set type: genes annotated to a Gene Ontology biological process
Resource: http://www.geneontology.org/

Genes (64):
WRN, HUS1, DNA2, RTEL1, PPP1CA, DSP, SMC5, TERF1, TERT, STN1, PRKDC, HUS1B, NBN, ACD, RPA3, ZSCAN4, DCLRE1C, MUS81, TINF2, SHLD3, ZBTB48, PARP1, XRCC6, FBXO4, XRCC3,
RPA2, SHLD1, POT1, EME1, CDK2, XRCC5, DCLRE1B, APEX1, PARP3, EME2, TEN1, TERF2IP, SHLD2, SP100, SLX1A, LRRC34, RIF1, RAD51, BLM, TERF2, RAD51D, NSMCE2, NHEJ1, ATM, TEP1,
MAD2L2, ZNF365, PTGES3, RAD50, LTO1, RECQL4, ZNF827, RAD52, ATR, ERCC4, MRE11, RPA1, SMC6, CTC1

Gene list: Telomere Maintenance (GO:0000723)
